Organism: Drosophila melanogaster
Source: FlyEnrichr library GO Biological Process GeneRIF
Set type: genes linked to the term through PubMed papers that mention both

Genes (13):
ACC, Akh, AkhR, Capa, Cdlc2, fh, Ilp5, ppk28, RYa, sw, tio, Tk, tsh

Gene list: cellular water homeostasis (GO:0009992)
